Organism: Homo sapiens
Source: MSigDB 2026.2.Hs, Human Phenotype Ontology

Members (7):
IFT27, FRYL, DOHH, CFAP45, POLR1A, GCSH, CRELD1

Gene set: HP_PARTIAL_ATRIOVENTRICULAR_CANAL_DEFECT
Partial atrioventricular canal defect. A specific combination of heart defects including a primum atrial septal defect and cleft anterior mitral valve leaflet. There is not an inlet ventricular septal defect present. There are two valve annuluses and two valve orifices. [HPO_CONTRIBUTOR:DDD_dbrown]
Exact source: HP:0011577
